Organism: Homo sapiens
Source: Gene Ontology annotations
Aspect: molecular function
Evidence codes: IDA direct assay; TAS traceable author statement

Genes annotated directly (2):
- PSAP (prosaposin): enables, IDA PMID:12813057; IDA PMID:16905746; IDA PMID:19224915; IDA PMID:8185598; 1 more
- GM2A: enables, TAS

GO term: sphingolipid activator protein activity
Any of a group of peptide cofactors of enzymes for the lysosomal degradation of sphingolipids. They stimulate various enzymes, including glucosylceramidase, galactosylceramidase, cerebroside-sulfatase, alpha-galactosidase, beta-galactosidase, and sphingomyelin phosphodiesterase.
Identifier: GO:0030290
Parent terms: is a enzyme activator activity
